Organism: Mus musculus
Source: singleCellBase
Tissue: Adipose

Markers, PMID 31340667 (4):
Acta2, Cnn1, Myh11, Tagln

Markers, PMID 32755590 (4):
Lmod1, Notch3, Myl9, Myh11

Markers, PMID 33054397 (1):
- Acta2 (actin alpha 2, smooth muscle, aorta)

Cell type: Muscle cells, Adipose
Subtypes: Smooth muscle cells
Papers: Single-Cell RNA-Sequencing and Metabolomics Analyses Reveal the Contribution of Perivascular Adipose Tissue Stem Cells to Vascular Remodeling | Single-Cell RNA Profiling Reveals Adipocyte to Macrophage Signaling Sufficient to Enhance Thermogenesis | KLF4 (Kruppel-Like Factor 4)-Dependent Perivascular Plasticity Contributes to Adipose Tissue inflammation
